Organism: Homo sapiens
Source: miEAA, NPInter mature

microRNAs (50):
hsa-miR-1-3p, hsa-miR-103a-2-5p, hsa-miR-107, hsa-miR-10a-3p, hsa-miR-10b-3p, hsa-miR-1255a, hsa-miR-1255b-5p, hsa-miR-125a-3p, hsa-miR-125b-1-3p, hsa-miR-1272, hsa-miR-1322, hsa-miR-138-2-3p, hsa-miR-143-3p, hsa-miR-15a-3p, hsa-miR-15b-3p, hsa-miR-16-1-3p, hsa-miR-183-3p, hsa-miR-1912-3p, hsa-miR-194-5p, hsa-miR-195-3p, hsa-miR-206, hsa-miR-2114-3p, hsa-miR-223-3p, hsa-miR-30a-3p, hsa-miR-30b-3p,
hsa-miR-30c-1-3p, hsa-miR-30d-3p, hsa-miR-30e-3p, hsa-miR-410-3p, hsa-miR-424-3p, hsa-miR-4251, hsa-miR-4282, hsa-miR-4312, hsa-miR-4319, hsa-miR-497-3p, hsa-miR-501-3p, hsa-miR-502-3p, hsa-miR-503-5p, hsa-miR-504-5p, hsa-miR-513a-3p, hsa-miR-519e-3p, hsa-miR-568, hsa-miR-576-3p, hsa-miR-580-3p, hsa-miR-593-3p, hsa-miR-613, hsa-miR-670-3p, hsa-miR-6838-5p, hsa-miR-759, hsa-miR-874-3p

microRNA set: PTPN4
